Organism: Rattus norvegicus
Source: Gene Ontology annotations
Aspect: biological process
Evidence codes: ISO sequence orthology

Genes annotated directly (1):
- Nr1h4 (nuclear receptor subfamily 1, group H, member 4): involved in, ISO

GO term: positive regulation of ammonia assimilation cycle
Any process that activates or increases the frequency, rate or extent of ammonia assimilation cycle.
Identifier: GO:2001250
Synonyms: positive regulation of glutamate metabolic process via glutamine and ammonia; positive regulation of glutamate metabolism via glutamine and ammonia
Parent terms: is a positive regulation of amino acid metabolic process; is a positive regulation of nitrogen utilization; is a positive regulation of small molecule metabolic process; is a regulation of ammonia assimilation cycle
Regulates: positively regulates ammonia assimilation cycle
